microRNA set: beta-adrenergic receptor kinase activity (GO:0047696)
Species: Mus musculus
Database: miEAA, GO Annotations indirect mature

microRNAs (13):
mmu-miR-466f-3p, mmu-miR-466i-5p, mmu-miR-466i-3p, mmu-miR-466l-5p, mmu-miR-466k, mmu-miR-411-5p, mmu-miR-466d-5p, mmu-miR-7b-5p, mmu-miR-425-5p, mmu-miR-30e-5p, mmu-miR-362-3p, mmu-miR-329-3p, mmu-miR-34b-5p
